regulation of metallopeptidase activity
Mus musculus, Gene Ontology annotations

Any process that modulates the frequency, rate or extent of metallopeptidase activity.

Identifier: GO:1905048
Parent terms: is a regulation of peptidase activity
Child terms with annotated genes: negative regulation of metallopeptidase activity (3); positive regulation of metallopeptidase activity (1)
Aspect: biological process
Evidence codes: ISO sequence orthology; ISS sequence or structural similarity

Genes annotated directly (1):
- Svbp (small vasohibin binding protein): involved in, ISS; ISO

Further genes annotated to more specific terms (4):
- Antxr1 (anthrax toxin receptor 1)
- Mmp2 (matrix metallopeptidase 2)
- Timp1 (tissue inhibitor of metalloproteinase 1)
- Timp2 (tissue inhibitor of metalloproteinase 2)
